Neurokinin receptor (NKR)
Therapeutic Target Database, literature-reported target

Function: This is a receptor for the tachykinin neuropeptide substance P. It is probably associated with G proteins that activate a phosphatidylinositol-calcium second messenger system. The rank order of affinity of this receptor to tachykinins is: substance P > substance K > neuromedin-K.

Drugs by highest clinical status
Terminated: NSL-036 (antagonist)
